Organism: Saccharomyces cerevisiae
Source: YeastEnrichr library GO Biological Process 2018
Set type: genes annotated to a Gene Ontology biological process

Genes (15):
SPP1, HHF1, SHG1, ORC2, SWD1, HHF2, SWD3, DOT1, SWD2, SUS1, SET5, SDC1, UBP8, BRE2, SET1

Gene set: histone lysine methylation (GO:0034968)
